# ZNF556 (zinc finger protein 556)

Organism: Homo sapiens
Source: ChEA3 tissue library, circulatory
Content: genes co-expressed with the factor in samples of this tissue

Co-expressed genes (300):
SAG, NPFFR1, FRRS1L, ZC3H12D, FBXO48, NANOG, SLC14A2, SPIB, RHD, KIR3DX1, C5AR2, LILRA2, TCF23, MCF2L2, CTC-281F24.3, FAM221A, KIF6, RP11-111M22.2, ZNF665, CYP4F8, TMEM266, ZNF383, ZNF101, TMEM213, SCIN,
SLC24A4, ZNF273, RP11-586D19.1, KCNA7, GREB1, CDC20B, ZNF382, ZNF674, SPN, PGBD4, METTL21A, FAM227A, LRRC74B, HCAR1, CATSPERG, SH2D3A, WDR31, C3orf62, FBXO27, CA5A, GPLD1, CFAP97D1, CHRNA7, ZNF527, SSTR2,
OPRD1, HYKK, FCAR, GIPR, SEC14L6, LAX1, KLHL33, ZNF713, CDH7, MAP3K13, GRAMD4P3, TRIM73, AP003068.18, SFXN2, AC156455.2, ZNF891, GYG2P1, RSKR, PRDM7, EML6, CATSPER2, TOGARAM2, PCBD2, ZNF835, RP5-1000K24.2,
SUZ12P1, RP11-307A17.2, HERC2P8, ADGRF1, CACNA1A, DISP2, UPB1, INAVA, ZNF345, CFAP92, VENTX, SLC27A5, PTGES3L, RP11-1016B18.1, HERC2P5, AP4S1, SLC4A5, ZNF430, HYCC2, SACK1F, NUGGC, ZKSCAN3, HLA-DQA1, NCMAP, ZNF566,
YWHAQP5, AC010287.1, RPS6KA5, DENND2C, GPR85, SRGAP3, GPR83, RP11-229P13.2, TRMT10B, ZNF493, MRPS17P1, CCR4, C15orf40, PIAS2, DMAC2L, TYW5, SLC35E3, ZNF793, ACSL6, CYP1A2, BDH1, RASSF6, MYCBPAP, CFAP74, CYP3A5,
TFAP4, PLXDC1, MEIOC, RASGEF1B, SDK2, TMC4, TMEM236, GCNT3, SYCP3, ZNF396, ADCY2, ANKS4B, WDR17, CTCFL, SEC14L5, ZNF969P, AC016712.1, RP11-231P20.2, NEK5, UQCRHL, TRAPPC2, SPIRE2, ADGRD2, PTAFR, CA14,
CD226, RNF157, C16orf54, ARIH1, ZNF766, ZNF774, TCEANC, TSPAN10, ZNF826P, NIBAN3, FUT2, MDM4, ZNF660, RNASEH2B, SRARP, ETFBKMT, EXPH5, GPM6A, PDE6A, CASP8, RIC3, C3orf70, WDR93, RP11-58E21.1, ZNF385D,
MOGAT3, ERBB3, UGT1A1, FZD3, CAPS, BACH2, SEPTIN14, ZCCHC8, ZNF121, PRSS27, AKAP5, ZNF7, SVOP, GNG4, MIR9-1HG, PTCHD1, DCDC1, VWA5B1, PLA2G4D, SFI1, PLEKHD1, GPM6B, BBIP1, C2orf81, KCNJ15,
SLC9A4, IZUMO1, SPRYD4, RIMS2, ZNF611, RO60, RP5-1198O20.5, RFFL, PAPOLG, A1BG, TSPAN19, RP11-10O17.1, CA5B, KCNMB1, PROM2, RP11-762H8.2, RP11-153I24.5, RP11-515E23.1, ZNF431, ZBP1, ZNG1E, TRIM72, SLC71A3P, TSLIG3C, GNRHR2,
KCNJ5, MYO15A, CLEC7A, ZNF844, ZNF208, BCL2L15, GTF2IRD2, MACC1, TRMT9B, WFDC1, ZBTB8B, MMS22L, MGAT4C, SLC30A4, HINFP, LINS1, KIN, SLC30A2, DNAAF1, MYO18A, IPO5P1, LCN15, SLC36A2, B3GAT2, RRN3P1,
PLA2G2D, TMEM116, AMD1P4, EIF4E, ZNF554, RHBG, TTYH1, C12orf60, RC3H1, IYD, CHDH, DNAL1, ZNF70, NAPG, MDS2, SYT5, C4orf36, ABHD18, NPM1P40, CTRC, FLVCR1, FOXL2NB, TNRC6B, ZNF652, CHST12,
SLC13A5, RP11-169L17.3, HSPBAP1, SHOX, ZNF568, CFAP68, ZNF8, GDPGP1, ATAD5, PTBP2, LAT, P2RX7, TBC1D7, RP11-454F8.2, MLANA, CD3G, NCALD, GPR82, ZNF714, RASGRP4, TSC22D2, BCL11A, ETNK1, MRPL42, SMYD4
